# Fc receptor mediated inhibitory signaling pathway

Organism: Homo sapiens
Source: Gene Ontology annotations
Aspect: biological process
Evidence codes: IDA direct assay; ISS sequence or structural similarity

The series of molecular signals generated as a consequence of the binding of the Fc portion of an immunoglobulin by an Fc receptor capable of inhibiting an immune effector process contributing to an immune response. The Fc portion of an immunoglobulin is its C-terminal constant region.

Genes annotated directly (5):
- LYN (LYN proto-oncogene, Src family tyrosine kinase): involved in, ISS
- LILRB4 (leukocyte immunoglobulin like receptor B4): involved in, IDA PMID:16493035; IDA PMID:18420485
- LILRB1 (leukocyte immunoglobulin like receptor B1): involved in, IDA PMID:9842885
- PSG9 (pregnancy specific beta-1-glycoprotein 9): involved in, IDA PMID:27389696
- LILRB2 (leukocyte immunoglobulin like receptor B2): involved in, IDA PMID:9842885

Identifier: GO:0002774
Synonyms: Fc receptor mediated inhibitory signalling pathway; Fc-receptor mediated inhibitory signaling pathway
Parent terms: is a immune response-inhibiting cell surface receptor signaling pathway
